Organism: Mus musculus
Source: miEAA, miRTarBase mature

microRNAs (3):
- mmu-miR-223-3p
- mmu-miR-34b-5p
- mmu-miR-7b-5p

microRNA set: Zfp91
